Set: Common Lymphoid progenitor - Bone Marrow
Species: Homo sapiens
Database: Enrichr library HuBMAP ASCTplusB augmented 2022
Set type: marker genes of a cell type
Resource: https://hubmapconsortium.github.io/ccf-asct-reporter/

Genes (106):
ADA, ADAMTS7, AKAP12, ALG10, ANGPTL2, ANTXR1, ARSJ, ATOH8, BCL2, BGN, C1QTNF1, C1S, CALD1, CARMIL2, CCN2, CD200, CD248, CD96, CEMIP, CEP120, CHST3, COL16A1, COL1A1, COL5A2, COL6A1,
COL6A2, CORO2B, CRLF1, CYGB, DACT1, DDR1, DDR2, DIP2C, EBF1, EBF3, EFEMP2, EFNB2, EIF2AK3, EPAS1, ERRFI1, FBLN1, FBXO41, FN1, GFI1, GLIS2, GLT8D2, GPC1, GPR174, GPR176, GPR68,
ICOSLG, ID3, IGFBP4, IGFBP5, JADE3, KAZALD1, KIRREL1, LAT2, LAYN, LDB2, LIMS2, LTBP2, MEIS3, MEX3D, MMP14, MXRA8, NFATC4, NID2, NOP9, OLFML3, P2RX5, PALD1, PCDHGC3, PCOLCE, PDGFRB,
PLPP3, PRCD, PRDX1, PXDC1, RAB11FIP5, RAI14, RCN3, RP11-22B23.1, SCARF2, SERINC2, SH3PXD2B, SLC23A1, SMAD7, SPEG, SULF1, SYNPO, TAGLN, TBC1D16, TEAD2, TENM4, TNC, TRGV4, TSPAN9, UMODL1, UNC5B,
VASN, ZAP70, ZCCHC24, ZFHX4, ZHX2, ZNF703
